CFD (Homo sapiens): relations recorded in curated interaction databases

CFD interacts with ADGRG2 (HPRD) [PMID 15174051]; ADRA1B (HPRD) [PMID 15174051]; AGA (HPRD) [PMID 15174051]; AHSG (HPRD) [PMID 15174051]; ALB (IntAct/BioGRID/HPRD) [PMID 15174051]; AMPD3 (HPRD) [PMID 15174051]; AP1M1 (HPRD) [PMID 15174051]; AP4E1 (HPRD) [PMID 15174051]; APOA1 (HPRD) [PMID 15174051]; APOA2 (HPRD) [PMID 15174051]; APOA4 (HPRD) [PMID 15174051]; APOC1 (HPRD) [PMID 15174051]; APOC2 (HPRD) [PMID 15174051]; APOC3 (HPRD) [PMID 15174051]; APOE (HPRD) [PMID 15174051]; ATM (HPRD) [PMID 15174051]; BBC3 (HPRD) [PMID 15174051]; CABLES1 (HPRD) [PMID 15174051]; CAMTA1 (HPRD) [PMID 15174051]; CDC45 (HPRD) [PMID 15174051]; CDCP1 (HPRD) [PMID 15174051]; CEP44 (HPRD) [PMID 15174051]; CFB (HPRD) [PMID 15174051]; CFH (HPRD) [PMID 15174051]; CHKB (HPRD) [PMID 15174051].
CFD interacts with CLCA2 (HPRD) [PMID 15174051]; CNOT1 (HPRD) [PMID 15174051]; CRB1 (HPRD) [PMID 15174051]; CROT (HPRD) [PMID 15174051]; CST3 (HPRD) [PMID 15174051]; CTSL (HPRD) [PMID 15174051]; DCD (HPRD) [PMID 15174051]; DDX24 (BioGRID) [PMID 35864588]; DERL1 (HPRD) [PMID 15174051]; DGKG (HPRD) [PMID 15174051]; DICER1 (HPRD) [PMID 15174051]; DMD (HPRD) [PMID 15174051]; F2 (HPRD) [PMID 15174051]; F7 (HPRD) [PMID 15174051]; FGA (HPRD) [PMID 15174051]; FN1 (HPRD) [PMID 15174051]; GABBR1 (HPRD) [PMID 15174051]; GARIN5B (HPRD) [PMID 15174051]; GCN1 (HPRD) [PMID 15174051]; GFAP (HPRD) [PMID 15174051]; GJC2 (HPRD) [PMID 15174051]; GRAP2 (HPRD) [PMID 15174051]; GSN (HPRD) [PMID 15174051]; HDHD2 (HPRD) [PMID 16169070]; HNRNPH1 (BioGRID) [PMID 26760575].
CFD interacts with HP (HPRD) [PMID 15174051]; HPX (HPRD) [PMID 15174051]; IGDCC4 (HPRD) [PMID 15174051]; IGHG1 (HPRD) [PMID 15174051]; IGKC (HPRD) [PMID 15174051]; ITGA2 (HPRD) [PMID 15174051]; ITGB5 (HPRD) [PMID 15174051]; ITIH1 (HPRD) [PMID 15174051]; JARID2 (HPRD) [PMID 15174051]; KCNMA1 (HPRD) [PMID 15174051]; KLK3 (HPRD) [PMID 15174051]; KRT1 (HPRD) [PMID 15174051]; KRT10 (HPRD) [PMID 15174051]; KRT13 (HPRD) [PMID 15174051]; KRT14 (HPRD) [PMID 15174051]; KRT16 (HPRD) [PMID 15174051]; KRT5 (HPRD) [PMID 15174051]; KRT6A (HPRD) [PMID 15174051]; KRT6B (HPRD) [PMID 15174051]; KRT9 (HPRD) [PMID 15174051]; LAT (HPRD) [PMID 15174051]; LDB3 (HPRD) [PMID 15174051]; MIA2 (HPRD) [PMID 15174051]; MYL4 (HPRD) [PMID 15174051]; NCOA3 (HPRD) [PMID 15174051].
CFD interacts with NLRC4 (HPRD) [PMID 15174051]; NPHS1 (HPRD) [PMID 15174051]; OBSL1 (HPRD) [PMID 15174051]; OR2T6 (HPRD) [PMID 15174051]; OR3A2 (HPRD) [PMID 15174051]; OR8D2 (HPRD) [PMID 15174051]; PALB2 (HPRD) [PMID 15174051]; PCDH1 (HPRD) [PMID 15174051]; PCED1B (HPRD) [PMID 15174051]; PDE4B (HPRD) [PMID 15174051]; PDZRN4 (HPRD) [PMID 15174051]; PEG3 (HPRD) [PMID 15174051]; PF4V1 (HPRD) [PMID 15174051]; PLA2G4F (HPRD) [PMID 15174051]; PLAG1 (HPRD) [PMID 15174051]; POU6F2 (HPRD) [PMID 15174051]; PPBP (HPRD) [PMID 15174051]; PRG4 (HPRD) [PMID 15174051]; PRSS3 (HPRD) [PMID 15174051]; QTRT2 (HPRD) [PMID 15174051]; RANBP2 (HPRD) [PMID 15174051]; RANBP3 (HPRD) [PMID 15174051]; RESF1 (HPRD) [PMID 15174051]; RLF (HPRD) [PMID 15174051]; RYR2 (HPRD) [PMID 15174051].
CFD interacts with SACS (HPRD) [PMID 15174051]; SCAF1 (HPRD) [PMID 15174051]; SCN5A (HPRD) [PMID 15174051]; SEC61B (HPRD) [PMID 15174051]; SEMA6C (HPRD) [PMID 15174051]; SERPINF2 (BioGRID/HPRD) [PMID 12080056]; SERPING1 (HPRD) [PMID 15174051]; SETX (HPRD) [PMID 15174051]; SGO2 (HPRD) [PMID 15174051]; SH3BP5 (HPRD) [PMID 15174051]; SLA2 (HPRD) [PMID 15174051]; SLC1A5 (HPRD) [PMID 15174051]; SLC25A13 (HPRD) [PMID 15174051]; SLC9A8 (HPRD) [PMID 15174051]; SORBS3 (HPRD) [PMID 15174051]; SPAST (HPRD) [PMID 15174051]; SPATA31A7 (HPRD) [PMID 15174051]; ST13 (HPRD) [PMID 15174051]; THRAP3 (HPRD) [PMID 15174051]; TIAM1 (HPRD) [PMID 15174051]; TLN2 (HPRD) [PMID 15174051]; TMEM115 (HPRD) [PMID 15174051]; TRAPPC11 (HPRD) [PMID 15174051]; TSC22D1 (HPRD) [PMID 15174051]; TTN (HPRD) [PMID 15174051].
CFD interacts with TTPAL (HPRD) [PMID 15174051]; TTR (HPRD) [PMID 15174051]; ZNF232 (HPRD) [PMID 15174051]; ZNF292 (HPRD) [PMID 15174051].